Organism: Homo sapiens
Source: Harmonizome dataset DisGeNET Gene-Disease Associations
Set type: disease
Association: gene-disease associations curated from genetic association studies
Measurement: genetic association by data aggregation from genome-wide association and other genetic association studies

Genes (61):
CDKN2A, CHEK2, ATM, DKC1, VCAN, TP53, RAD51, SIRT1, ATRX, AHSG, GNAQ, ARTN, PSEN1, KLK3, SRY, PTTG1IP, WRN, STIM2, SETD1A, WASF2, STAR, OPN1SW, TNF, IL1B, NGF,
TPP1, CTLA4, SMARCA4, CSF3, CALR, WASF1, GSTM1, CDAN1, FANCD2, APOE, IL5, CMC1, BRCA2, STIM1, ADIPOQ, AGRP, ZNF395, OAT, SAA1, EZH2, TERT, TTN, TBPL1, PER2, CRP,
CD34, EXD2, ABCB1, TERF2, ATP5PF, SAA2, EPO, RELT, SPINK1, RCAN1, DSPP

Gene set: Tooth Attrition
Link: https://www.disgenet.org/browser/0/1/0/C0004277
